polymeric immunoglobulin binding
Rattus norvegicus, Gene Ontology annotations

Binding to a J-chain-containing polymeric immunoglobulin of the IgA or IgM isotypes.

Identifier: GO:0001790
Parent terms: is a immunoglobulin binding
Aspect: molecular function
Evidence codes: ISO sequence orthology; ISS sequence or structural similarity

Genes annotated directly (2):
- Pigr (polymeric immunoglobulin receptor): enables, ISO
- Fcmr (Fc mu receptor): enables, ISS; ISO
